# box H/ACA snoRNA binding

Organism: Arabidopsis thaliana
Source: Gene Ontology annotations
Aspect: molecular function
Evidence codes: IBA biological aspect of ancestor

Binding to a box H/ACA small nucleolar RNA.

Genes annotated directly (3):
- AT5G18180 (H/ACA ribonucleoprotein complex, subunit Gar1/Naf1 protein): enables, IBA
- AT5G08180 (Ribosomal protein L7Ae/L30e/S12e/Gadd45 family protein): enables, IBA
- AT3G03920 (H/ACA ribonucleoprotein complex, subunit Gar1/Naf1 protein): enables, IBA

Identifier: GO:0034513
Parent terms: is a snoRNA binding
